# PMC6522855 F2

Organism: Homo sapiens
Source: Enrichr library PFOCR Pathways 2023
Set type: genes read from a pathway figure of a published paper
Resource: https://pfocr.wikipathways.org/

Genes (13):
- C1S (complement C1s)
- C1S1
- C1S2
- C2 (complement C2)
- C3 (complement C3)
- C4A (complement C4A (Chido/Rodgers blood group))
- C4B (complement C4B (Chido/Rodgers blood group))
- CD46 (CD46 molecule)
- CD55 (CD55 molecule (Cromer blood group))
- CD55B
- CD59 (CD59 molecule (CD59 blood group))
- CD59B
- CR2 (complement C3d receptor 2)

Study: PMC6522855
